Chromosome 7
Homo sapiens, miEAA, miRBase Chromosomes mature

microRNAs (116):
hsa-miR-10399-3p, hsa-miR-10399-5p, hsa-miR-10525-3p, hsa-miR-106b-3p, hsa-miR-106b-5p, hsa-miR-11400, hsa-miR-1183, hsa-miR-1200, hsa-miR-12119, hsa-miR-1285-3p, hsa-miR-1285-5p, hsa-miR-129-1-3p, hsa-miR-129-5p, hsa-miR-1302, hsa-miR-148a-3p, hsa-miR-148a-5p, hsa-miR-153-3p, hsa-miR-153-5p, hsa-miR-182-3p, hsa-miR-182-5p, hsa-miR-183-3p, hsa-miR-183-5p, hsa-miR-196b-3p, hsa-miR-196b-5p, hsa-miR-25-3p,
hsa-miR-25-5p, hsa-miR-29a-3p, hsa-miR-29a-5p, hsa-miR-29b-1-5p, hsa-miR-29b-3p, hsa-miR-3146, hsa-miR-3147, hsa-miR-335-3p, hsa-miR-335-5p, hsa-miR-339-3p, hsa-miR-339-5p, hsa-miR-3609, hsa-miR-3654, hsa-miR-3666, hsa-miR-3683, hsa-miR-3907, hsa-miR-3914, hsa-miR-3943, hsa-miR-4283, hsa-miR-4284, hsa-miR-4285, hsa-miR-4467, hsa-miR-4468, hsa-miR-4648, hsa-miR-4649-3p,
hsa-miR-4649-5p, hsa-miR-4650-3p, hsa-miR-4650-5p, hsa-miR-4651, hsa-miR-4652-3p, hsa-miR-4652-5p, hsa-miR-4653-3p, hsa-miR-4653-5p, hsa-miR-4655-3p, hsa-miR-4655-5p, hsa-miR-4656, hsa-miR-4657, hsa-miR-4658, hsa-miR-489-3p, hsa-miR-489-5p, hsa-miR-490-3p, hsa-miR-490-5p, hsa-miR-5090, hsa-miR-548f-3p, hsa-miR-548n, hsa-miR-548o-3p, hsa-miR-550a-3-5p, hsa-miR-550a-3p, hsa-miR-550a-5p, hsa-miR-550b-2-5p,
hsa-miR-550b-3p, hsa-miR-5692a, hsa-miR-5692c, hsa-miR-5707, hsa-miR-589-3p, hsa-miR-589-5p, hsa-miR-590-3p, hsa-miR-590-5p, hsa-miR-591, hsa-miR-592, hsa-miR-593-3p, hsa-miR-593-5p, hsa-miR-595, hsa-miR-6132, hsa-miR-6133, hsa-miR-6509-3p, hsa-miR-6509-5p, hsa-miR-653-3p, hsa-miR-653-5p, hsa-miR-671-3p, hsa-miR-671-5p, hsa-miR-6836-3p, hsa-miR-6836-5p, hsa-miR-6837-3p, hsa-miR-6837-5p,
hsa-miR-6838-3p, hsa-miR-6838-5p, hsa-miR-6839-3p, hsa-miR-6839-5p, hsa-miR-6840-3p, hsa-miR-6840-5p, hsa-miR-6874-3p, hsa-miR-6874-5p, hsa-miR-6875-3p, hsa-miR-6875-5p, hsa-miR-6892-3p, hsa-miR-6892-5p, hsa-miR-93-3p, hsa-miR-93-5p, hsa-miR-96-3p, hsa-miR-96-5p
